17504995-TableS3
Homo sapiens, Harmonizome dataset GeneSigDB Published Gene Signatures

Study: PMID:17504995
Link: http://genesigdb.org/genesigdb/signaturedetail.jsp?signatureId=17504995-TableS3
Set type: PubMedID
Association: gene-PubMedID associations by PubMedID of publication reporting gene signature
Measurement: association by data aggregation

Genes (44):
- ARMCX3 (armadillo repeat containing X-linked 3)
- ANXA4 (annexin A4)
- VIT (vitrin)
- CLU (clusterin)
- PKP3 (plakophilin 3)
- RBM12 (RNA binding motif protein 12)
- HGFAC (HGF activator)
- RHBDD1 (rhomboid domain containing 1)
- OPA1 (OPA1 mitochondrial dynamin like GTPase)
- DUSP5 (dual specificity phosphatase 5)
- KRT84 (keratin 84)
- PTPRH (protein tyrosine phosphatase receptor type H)
- POLG2 (DNA polymerase gamma 2, accessory subunit)
- ZPBP (zona pellucida binding protein)
- ZBTB1 (zinc finger and BTB domain containing 1)
- CXCL8 (C-X-C motif chemokine ligand 8)
- SIAE (sialic acid acetylesterase)
- GPR183 (G protein-coupled receptor 183)
- FBXO32 (F-box protein 32)
- ZBTB11 (zinc finger and BTB domain containing 11)
- ODF2 (outer dense fiber of sperm tails 2)
- TPGS2 (tubulin polyglutamylase complex subunit 2)
- AKAP4 (A-kinase anchoring protein 4)
- JPH4 (junctophilin 4)
- API5 (apoptosis inhibitor 5)
- CDC23 (cell division cycle 23)
- ZMYM2 (zinc finger MYM-type containing 2)
- ATXN3L (ataxin 3 like)
- CYB5A (cytochrome b5 type A)
- ZNF827 (zinc finger protein 827)
- MARK3 (microtubule affinity regulating kinase 3)
- GULP1 (GULP PTB domain containing engulfment adaptor 1)
- DDOST (dolichyl-diphosphooligosaccharide--protein glycosyltransferase non-catalytic subunit)
- NFIX (nuclear factor I X)
- BRAP (BRCA1 associated protein)
- RPP14 (ribonuclease P/MRP subunit p14)
- PCDHGC5 (protocadherin gamma subfamily C, 5)
- ZNF268 (zinc finger protein 268)
- RSBN1 (round spermatid basic protein 1)
- TRMT61B (tRNA methyltransferase 61B)
- ZNF8 (zinc finger protein 8)
- PRNP (prion protein (Kanno blood group))
- KDM5D (lysine demethylase 5D)
- MGP (matrix Gla protein)
